Organism: Homo sapiens
Source: miEAA, miRTarBase mature

microRNAs (11):
- hsa-miR-125b-5p
- hsa-miR-192-5p
- hsa-miR-29c-3p
- hsa-miR-133a-3p
- hsa-miR-486-5p
- hsa-miR-29a-3p
- hsa-miR-30a-5p
- hsa-miR-767-5p
- hsa-miR-215-5p
- hsa-miR-1-3p
- hsa-miR-29b-3p

microRNA set: FBN1
